Organism: Drosophila melanogaster
Source: FlyEnrichr library GO Biological Process GeneRIF Predicted zscore
Set type: genes predicted for the term from their co-expression with genes already linked to it

Genes (75):
Acf, Ada2b, ADD1, ago, asp, Blm, Brca2, Capr, Cenp-C, Chd1, chif, chm, CycA, CycE, dco, dom, dup, dx, E(bx), E23, east, elg1, G9a, Girdin, Grip71,
gwl, H, hang, hop, Jarid2, Kdm5, Larp7, lin, lok, mbt, mnb, mod(mdg4), msl-1, Mgtor, mu2, mus101, nito, Nop60B, Nup153, Nup358, otu, ovo, Pcl, phr6-4, polybromo,
Ptp61F, Ranbp21, raptor, rdx, rig, Rox8, Sas-4, Set8, Sfmbt, skd, slpr, smg, spd-2, srl, ssp2, Tao, Tlk, Top1, tor, tral, Tudor-SN, wisp, woc, yem, zld

Set: histone modification (GO:0016570)
